negative regulation of macrophage migration
Mus musculus, Gene Ontology annotations

Any process that stops, prevents or reduces the frequency, rate or extent of macrophage migration.

Identifier: GO:1905522
Synonyms: down regulation of macrophage migration; down-regulation of macrophage migration; downregulation of macrophage migration
Parent terms: is a negative regulation of mononuclear cell migration; is a regulation of macrophage migration
Regulates: negatively regulates macrophage migration
Child terms with annotated genes: negative regulation of macrophage chemotaxis (7); negative regulation of microglial cell migration (2)
Aspect: biological process
Evidence codes: IMP mutant phenotype; ISO sequence orthology

Genes annotated directly (3):
- Cd200 (CD200 molecule): involved in, ISO
- Cd200r1 (CD200 receptor 1): involved in, ISO
- Emilin1 (elastin microfibril interfacer 1): involved in, IMP (occurs in aortic valve; part of aortic valve morphogenesis; has input Lamp2) PMID:25056700

Further genes annotated to more specific terms (8):
Ptger2, Cyp19a1, Hc, Stap1, Slamf8, AI182371, Mmp28, Mif
